# Mia3

Organism: Mus musculus
Source: miEAA, NPInter mature

microRNAs (28):
- mmu-miR-125a-3p
- mmu-miR-137-3p
- mmu-miR-149-5p
- mmu-miR-1894-3p
- mmu-miR-1902
- mmu-miR-1928
- mmu-miR-1953
- mmu-miR-200b-3p
- mmu-miR-221-3p
- mmu-miR-222-3p
- mmu-miR-23a-3p
- mmu-miR-23b-3p
- mmu-miR-25-3p
- mmu-miR-294-3p
- mmu-miR-29a-3p
- mmu-miR-32-5p
- mmu-miR-325-3p
- mmu-miR-363-3p
- mmu-miR-367-3p
- mmu-miR-465a-3p
- mmu-miR-465b-3p
- mmu-miR-465c-3p
- mmu-miR-483-3p
- mmu-miR-495-3p
- mmu-miR-694
- mmu-miR-708-3p
- mmu-miR-92a-3p
- mmu-miR-92b-3p
